Organism: Homo sapiens
Source: MSigDB 2026.2.Hs, GO biological process

Members (111):
- ACD (ACD shelterin complex subunit and telomerase recruitment factor)
- APLF (aprataxin and PNKP like factor)
- ATR (ATR checkpoint kinase)
- ATRX (ATRX chromatin remodeler)
- AURKB (aurora kinase B)
- BOD1 (biorientation of chromosomes in cell division 1)
- BRD2 (bromodomain containing 2)
- BRD3 (bromodomain containing 3)
- BUB3 (BUB3 mitotic checkpoint protein)
- CBX5 (chromobox 5)
- CDK1 (cyclin dependent kinase 1)
- CDK2 (cyclin dependent kinase 2)
- CDK9 (cyclin dependent kinase 9)
- CENPA (centromere protein A)
- CENPQ (centromere protein Q)
- CHAMP1 (chromosome alignment maintaining phosphoprotein 1)
- CHMP7 (charged multivesicular body protein 7)
- CTCF (CCCTC-binding factor)
- CYREN (cell cycle regulator of NHEJ)
- ERCC6 (ERCC excision repair 6, chromatin remodeling factor)
- ESR1 (estrogen receptor 1)
- FAM47E (family with sequence similarity 47 member E)
- G2E3 (G2/M-phase specific E3 ubiquitin protein ligase)
- GNL3 (G protein nucleolar 3)
- GNL3L (G protein nucleolar 3 like)
- H2AC4 (H2A clustered histone 4)
- H2AC8 (H2A clustered histone 8)
- H2AX (H2A.X variant histone)
- H2BC11 (H2B clustered histone 11)
- H4C1 (H4 clustered histone 1)
- H4C11 (H4 clustered histone 11)
- H4C12 (H4 clustered histone 12)
- H4C13 (H4 clustered histone 13)
- H4C14 (H4 clustered histone 14)
- H4C15 (H4 clustered histone 15)
- H4C16 (H4 histone 16)
- H4C2 (H4 clustered histone 2)
- H4C3 (H4 clustered histone 3)
- H4C4 (H4 clustered histone 4)
- H4C5 (H4 clustered histone 5)
- H4C6 (H4 clustered histone 6)
- H4C8 (H4 clustered histone 8)
- H4C9 (H4 clustered histone 9)
- HASPIN (histone H3 associated protein kinase)
- HLTF (helicase like transcription factor)
- HTATSF1 (HIV-1 Tat specific factor 1)
- IFFO1 (intermediate filament family orphan 1)
- IK (IK cytokine)
- INTS6 (integrator complex subunit 6)
- INTS8 (integrator complex subunit 8)
- JAK2 (Janus kinase 2)
- KNL1 (kinetochore scaffold 1)
- KNTC1 (kinetochore associated 1)
- LEF1 (lymphoid enhancer binding factor 1)
- LEMD2 (LEM domain nuclear envelope protein 2)
- LNCPRESS1 (lncRNA p53 regulated and ESC associated 1)
- MACROH2A1 (macroH2A.1 histone)
- MCM8 (minichromosome maintenance 8 homologous recombination repair factor)
- MCM9 (minichromosome maintenance 9 homologous recombination repair factor)
- MDC1 (mediator of DNA damage checkpoint 1)
- MMS22L (MMS22 like, DNA repair protein)
- MRNIP (MRN complex interacting protein)
- MSL2 (MSL complex subunit 2)
- MTBP (MDM2 binding protein)
- NBN (nibrin)
- PARP1 (poly(ADP-ribose) polymerase 1)
- PARP3 (poly(ADP-ribose) polymerase family member 3)
- PIAS4 (protein inhibitor of activated STAT 4)
- PINX1 (PIN2 (TERF1) interacting telomerase inhibitor 1)
- PLK1 (polo like kinase 1)
- PML (PML nuclear body scaffold)
- PPHLN1 (periphilin 1)
- PRDM16 (PR/SET domain 16)
- PRKACA (protein kinase cAMP-activated catalytic subunit alpha)
- RAD17 (RAD17 checkpoint clamp loader component)
- RAD21 (RAD21 cohesin complex component)
- RB1 (RB transcriptional corepressor 1)
- RCC2 (regulator of chromosome condensation 2)
- RHNO1 (RAD9-HUS1-RAD1 interacting nuclear orphan 1)
- RNF4 (ring finger protein 4)
- RPA1 (replication protein A1)
- RPA2 (replication protein A2)
- SETD2 (SET domain containing 2, histone lysine methyltransferase)
- SIRT6 (sirtuin 6)
- SLF1 (SMC5/6 complex localization factor 1)
- SLF2 (SMC5/6 complex localization factor 2)
- SPDL1 (spindle apparatus coiled-coil protein 1)
- SPI1 (Spi-1 proto-oncogene)
- SPIN1 (spindlin 1)
- TASOR (transcription activation suppressor)
- TERF2 (telomeric repeat binding factor 2)
- TERF2IP (TERF2 interacting protein)
- TINF2 (TERF1 interacting nuclear factor 2)
- TNKS (tankyrase)
- TNKS2 (tankyrase 2)
- TNRC18 (trinucleotide repeat containing 18)
- TONSL (tonsoku like, DNA repair protein)
- TOPBP1 (DNA topoisomerase II binding protein 1)
- TP53BP1 (tumor protein p53 binding protein 1)
- TPP1 (tripeptidyl peptidase 1)
- TRAPPC12 (trafficking protein particle complex subunit 12)
- UHRF1 (ubiquitin like with PHD and ring finger domains 1)
- VCP (valosin containing protein)
- VCPIP1 (valosin containing protein interacting protein 1)
- VRK1 (VRK serine/threonine kinase 1)
- WAPL (WAPL cohesin release factor)
- XRCC4 (X-ray repair cross complementing 4)
- XRCC5 (X-ray repair cross complementing 5)
- ZMYND8 (zinc finger MYND-type containing 8)
- ZW10 (zw10 kinetochore protein)
- ZWILCH (zwilch kinetochore protein)

Set: GOBP_PROTEIN_LOCALIZATION_TO_CHROMOSOME
protein localization to chromosome
Exact source: GO:0034502
